Organism: Rattus norvegicus
Source: Rat Genome Database disease ontology annotations
Evidence codes: ISO sequence orthology

Genes annotated directly (1):
- Epha10 (EPH receptor A10): ISO from OMIM

Disease: autosomal dominant nonsyndromic deafness 88
An autosomal dominant nonsyndromic deafness characterized by postlingual progressive severe sensorineural hearing loss with tinnitus that has material basis in heterozygous mutation in the EPHA10 gene on chromosome 1p34.
Identifier: DOID:0070611
Synonyms: deafness, autosomal dominant 88; DFNA88; hearing loss, autosomal dominant 88
Parent terms: is a autosomal dominant nonsyndromic deafness
